Disease: Acute central serous chorioretinopathy
Species: Homo sapiens
Database: DisGeNET, all sources
UMLS: C0730315
Class: Disease or Syndrome

Score below 0.1, mostly text-mined (7):
- C4B (complement C4B (Chido/Rodgers blood group))
- CD40 (CD40 molecule)
- CFH (complement factor H)
- NFKB1 (nuclear factor kappa B subunit 1)
- ARHGEF7 (Rho guanine nucleotide exchange factor 7)
- ASCC1 (activating signal cointegrator 1 complex subunit 1)
- H3P40 (H3 histone pseudogene 40)
